# embryonic hindlimb morphogenesis

Organism: Homo sapiens
Source: Harmonizome dataset GO Biological Process Annotations
Set type: biological process
Association: gene-biological process associations from curated gene annotations
Measurement: association by literature curation

The process, occurring in the embryo, by which the anatomical structures of the hindlimbs are generated and organized. The hindlimbs are the posterior limbs of an animal. (Gene Ontology, GO_0035116)

Genes (31):
- MSX1 (msh homeobox 1)
- TWIST1 (twist family bHLH transcription factor 1)
- WNT7A (Wnt family member 7A)
- DICER1 (dicer 1, ribonuclease III)
- BMP4 (bone morphogenetic protein 4)
- PITX1 (paired like homeodomain 1)
- OSR2 (odd-skipped related transciption factor 2)
- AFF3 (ALF transcription elongation factor 3)
- FGF8 (fibroblast growth factor 8)
- ZBTB16 (zinc finger and BTB domain containing 16)
- RPGRIP1L (RPGRIP1 like)
- MED1 (mediator complex subunit 1)
- PITX2 (paired like homeodomain 2)
- RSPO2 (R-spondin 2)
- SMARCA4 (SWI/SNF related BAF chromatin remodeling complex subunit ATPase 4)
- MECOM (MDS1 and EVI1 complex locus)
- WNT3 (Wnt family member 3)
- OSR1 (odd-skipped related transcription factor 1)
- NOTCH1 (notch receptor 1)
- SHH (sonic hedgehog signaling molecule)
- RARG (retinoic acid receptor gamma)
- GPC3 (glypican 3)
- ALX3 (ALX homeobox 3)
- MSX2 (msh homeobox 2)
- CTNNB1 (catenin beta 1)
- ALX4 (ALX homeobox 4)
- LRP6 (LDL receptor related protein 6)
- CHD7 (chromodomain helicase DNA binding protein 7)
- FGF4 (fibroblast growth factor 4)
- GNAS (GNAS complex locus)
- RARB (retinoic acid receptor beta)

Link: http://amigo.geneontology.org/amigo/term/GO:0035116
